Organism: Mus musculus
Source: miEAA, GO Annotations indirect mature

microRNAs (1):
- mmu-miR-425-5p

microRNA set: mono-ADP-D-ribose binding (GO:0072571)
